PMC10960765__F2
Homo sapiens, Harmonizome dataset PFOCR Pathway Figure Associations 2024

Ubiquitination enzymes in the Wnt/Beta-catenin signaling pathway of CRC (Pathway Figure Optical Character Recognition, )

Study: PMC10960765
Link: https://pfocr.wikipathways.org/figures/PMC10960765__F2.html
Set type: pathway
Association: protein-pathway associations extracted from figures in published literature
Measurement: association by literature curation

Genes (11):
APC CTNNB1 NEDD4L RNF14 RNF146 RNF43 SMURF2 TRIM27 TRIM29 UBE2S ZNRF3
